microRNA set: thioesterase binding (GO:0031996)
Species: Rattus norvegicus
Database: miEAA, GO Annotations indirect mature

microRNAs (3):
rno-miR-351-3p, rno-miR-146a-5p, rno-miR-124-3p
